DUSP3 (Homo sapiens): relations recorded in MSigDB transcription factor motif sets

DUSP3 has its expression controlled by ATF1; ATF3; ESR1; ESRRA; HNF4A; NR2F2; OR5I1; PITX2; RFX1; SMAD3; SP1; SREBF1; TCF3.